rolandic epilepsy-paroxysmal exercise-induced dystonia-writer's cramp syndrome
Homo sapiens, GenCC gene-disease validity submissions

Identifier: MONDO:0011970

Genes (1):
- TBC1D24 (TBC1 domain family member 24): supportive (autosomal recessive, Orphanet) PMID:31257402
